Mucosal ulcer
Homo sapiens, DisGeNET, all sources

UMLS: C0236053
Class: Disease or Syndrome

Score below 0.1, mostly text-mined (15):
TNF, SARDH, EGF, GFAP, IL16, MPO, PSEN2, SDHB, SOD2, SORD, TFF1, HSP90B2P, LGR5, SDS, TAS2R64P
